# xylan 1,4-beta-xylosidase activity

Organism: Escherichia coli K-12
Source: Gene Ontology annotations
Aspect: molecular function
Evidence codes: IEA electronic annotation

Catalysis of the hydrolysis of (1->4)-beta-D-xylans so as to remove successive D-xylose residues from the non-reducing termini.

Genes annotated directly (1):
- yagH (putative xylosidase/arabinosidase): enables, IEA

Identifier: GO:0009044
Parent terms: is a xylanase activity
